Disease: Ferguson-Smith tumor
Species: Xenopus laevis
Database: Alliance of Genome Resources disease annotations
Identifier: DOID:5585
Synonyms: epithelioma, self-healing squamous, 1; ESS1; familial keratoacanthoma; Ferguson-Smith type epithelioma; MSSE; multiple self-healing epithelioma of Ferguson-Smith
Parent terms: is a keratoacanthoma
Evidence codes: IEA electronic annotation

Associated genes (2):
- tgfbr1.L (transforming growth factor beta receptor I L homeolog): implicated via orthology, IEA based on TGFBR1 (Hsa)
- tgfbr1.S (transforming growth factor beta receptor I S homeolog): implicated via orthology, IEA based on TGFBR1 (Hsa)
